Organism: Xenopus tropicalis
Source: Gene Ontology annotations
Aspect: biological process
Further genes annotated only to more specific terms: 335
Evidence codes: IEA electronic annotation

Genes annotated directly: acts upstream of or within, IEA (9):
adam17, axl, dll1, irs1, lims1, notch4, ptk2b, sbno1, vps35

GO term: positive regulation of signal transduction
Any process that activates or increases the frequency, rate or extent of signal transduction.
Identifier: GO:0009967
Synonyms: up regulation of signal transduction; up-regulation of signal transduction; upregulation of signal transduction
Parent terms: is a regulation of signal transduction; is a positive regulation of cell communication; is a positive regulation of signaling; is a positive regulation of response to stimulus
Regulates: positively regulates signal transduction
Child terms with annotated genes: positive regulation of cytokine-mediated signaling pathway (5); positive regulation of platelet-derived growth factor receptor signaling pathway (2); positive regulation of Wnt signaling pathway (34); positive regulation of fibroblast growth factor receptor signaling pathway (1); positive regulation of G protein-coupled receptor signaling pathway (4); positive regulation of Notch signaling pathway (3); positive regulation of smoothened signaling pathway (4); positive regulation of insulin receptor signaling pathway (3); positive regulation of antigen receptor-mediated signaling pathway (5); positive regulation of Fc receptor mediated stimulatory signaling pathway (1); positive regulation of pattern recognition receptor signaling pathway (7); positive regulation of transmembrane receptor protein serine/threonine kinase signaling pathway (10); positive regulation of vascular endothelial growth factor signaling pathway (1); positive regulation of ERBB signaling pathway (7); positive regulation of hepatocyte growth factor receptor signaling pathway (1); positive regulation of intracellular signal transduction (251); positive regulation of receptor signaling pathway via STAT (10); positive regulation of integrin-mediated signaling pathway (1); positive regulation of apoptotic signaling pathway (20)
